Organism: Rattus norvegicus
Source: Rat Genome Database disease ontology annotations
Evidence codes: ISO sequence orthology; ISS sequence or structural similarity

Genes annotated directly (1):
- Scn5a (sodium voltage-gated channel alpha subunit 5): ISO from CTD; ISO from ClinVar PMID:10200053; ISO from CTD PMID:17805561; 2 more | susceptibility, ISO from OMIM | treatment, ISO PMID:30566038

Disease: long QT syndrome 3
A long QT syndrome that has material basis in dominant inheritance of mutation in the SCN5A gene on chromosome 3p22.2.
Identifier: DOID:0110646
Synonyms: Long QT Syndrome Type 3; LQT3
Parent terms: is a autosomal dominant disease; is a digenic disease; is a long QT syndrome
